# heterochromatin formation

Organism: Sus scrofa
Source: Gene Ontology annotations
Aspect: biological process
Evidence codes: IBA biological aspect of ancestor; IEA electronic annotation; ISS sequence or structural similarity

An epigenetic gene silencing mechanism in which chromatin is compacted into heterochromatin, resulting in a chromatin conformation refractory to transcription. This process starts with heterochromatin nucleation, its spreading, and ends with heterochromatin boundary formation.

Genes annotated directly (1):
- TNP1 (transition protein 1): involved in, ISS; IEA

Genes annotated directly: involved in, IBA (30):
- A0A287A1S9
- A0A8W4F948
- A0A8W4FQI9
- H2AB2 (H2A.B variant histone 2)
- H2AC1 (H2A clustered histone 1)
- H2AC12 (H2A clustered histone 12)
- H2AC14 (H2A clustered histone 14)
- H2AC18 (H2A clustered histone 18)
- H2AC20 (H2A clustered histone 20)
- H2AC21 (H2A clustered histone 21)
- H2AC25 (H2A clustered histone 25)
- H2AC4 (H2A clustered histone 4)
- H2AC6 (H2A clustered histone 6)
- H2AC7 (H2A clustered histone 7)
- H2AJ (H2A.J histone)
- H2AL1Q (H2A.L variant histone 1Q)
- H2AX (H2A.X variant histone)
- H2AZ1 (H2A.Z variant histone 1)
- H2AZ2 (H2A.Z variant histone 2)
- HDAC1 (histone deacetylase 1)
- KMT5A (lysine methyltransferase 5A)
- LMNA (lamin A/C)
- LMNB1 (lamin B1)
- LOC100624295 (histone H2A-Bbd type 1-like)
- MACROH2A1 (macroH2A.1 histone)
- MACROH2A2 (macroH2A.2 histone)
- RSF1 (remodeling and spacing factor 1)
- SMARCA1 (SWI/SNF related, matrix associated, actin dependent regulator of chromatin, subfamily a, member 1)
- SMARCA4 (SWI/SNF related, matrix associated, actin dependent regulator of chromatin, subfamily a, member 4)
- SMARCAD1 (SWI/SNF-related, matrix-associated actin-dependent regulator of chromatin, subfamily a, containing DEAD/H box 1)

Genes annotated directly: involved in, IEA (10):
- DOT1L (DOT1 like histone lysine methyltransferase)
- G2E3 (G2/M-phase specific E3 ubiquitin protein ligase)
- H1-0 (H1.0 linker histone)
- HMGA2 (high mobility group AT-hook 2)
- RB1 (RB transcriptional corepressor 1)
- SIN3A (SIN3 transcription regulator family member A)
- SPTY2D1 (SPT2 chromatin protein domain containing 1)
- SUV39H2 (SUV39H2 histone lysine methyltransferase)
- UBR2 (ubiquitin protein ligase E3 component n-recognin 2)
- UHRF1 (ubiquitin like with PHD and ring finger domains 1)

Genes annotated directly: involved in, IBA; IEA (4):
- CBX1 (chromobox 1)
- SMARCA5 (SWI/SNF related, matrix associated, actin dependent regulator of chromatin, subfamily a, member 5)
- BAHD1 (bromo adjacent homology domain containing 1)
- HDAC2 (histone deacetylase 2)

Complexes and other annotated entities (9):
- sRNA (ENSSSCG00070030011.1): involved in, IEA
- sRNA (ENSSSCG00070015044.1): involved in, IEA
- sRNA (ENSSSCG00070015037.1): involved in, IEA
- sRNA (ENSSSCG00070030010.1): involved in, IEA
- lncRNA (ENSSSCG00040017690.1): involved in, IEA
- lncRNA (ENSSSCG00070030008.1): involved in, IEA
- sRNA (ENSSSCG00070015040.1): involved in, IEA
- lncRNA (ENSSSCG00060059839.1): involved in, IEA
- sRNA (ENSSSCG00070030378.1): involved in, IEA

Further genes annotated to more specific terms (57):
TDRD9, FKBP6, SUV39H1, PPHLN1, MORC2, ATF7IP, PPM1D, JARID2, MBD1, A0A286ZL75, DDX4, LOC102165761, TDRD3, HELLS, SUZ12, NRDE2, LOC100522163, EHMT2, SMYD5, HAT1, CDYL, LRIF1, DNMT1, ZNFX1, ZNF512,
SETDB1, ZNF304, RRP8, TNRC18, MPHOSPH8, PIWIL2, YTHDC1, DNMT3L, SIRT2, TDRD1, TRIM28, MBD2, C6H19orf84, RLIM, CENPV, BEND3, UBR5, A0A5G2QN49, HDAC3, SIRT6, METTL3, DAXX, SMCHD1, SPOCD1, RBM15B,
PIWIL1, ATRX, ARB2A, DNMT3A, RIF1, MBD3, TDRD5

Identifier: GO:0031507
Synonyms: chromatin silencing; chromatin-mediated silencing; establishment of heterochromatin architecture; heterochromatin assembly
Parent terms: is a cellular component assembly; is a negative regulation of gene expression, epigenetic; is a heterochromatin organization
Child terms with annotated genes: dosage compensation by inactivation of X chromosome (10); regulatory ncRNA-mediated heterochromatin formation (17); heterochromatin boundary formation (1); facultative heterochromatin formation (6); constitutive heterochromatin formation (42)
